PHF20 (PHD finger protein 20)
Homo sapiens, ChEA3 tissue library, cervix

Content: genes co-expressed with the factor in samples of this tissue

Co-expressed genes (300):
GOSR1 ESCO1 SAT1 EXOC6 CRLF3 GALR1 TVP23B CEP76 MAK PKD1L2 KCNMB3 ADGRD2 RAD17P2 GPR18 GPR82 ECD RP11-444E17.6 RP11-454F8.2 AP4S1 FNDC3B HSPBAP1 TMEM192 KIF6 GNAI3 SYAP1
ACOT9 GPCPD1 ZNG1F RP11-44D5.1 ARMC8 ZNHIT3 NDUFAF5 HPS5 POU5F2 CLIP1 PSTK DDX24 FERRY3 RPP30 USP15 WDR31 ZNG1E ACBD7 SLC4A5 UBR1 LIPG SLC22A15 BCL2L15 CYB5R4 AP4E1
ZFAND4 MAP3K15 KRR1 CCNH ANAPC16 TCERG1L FBXO38 RP11-631M6.3 IVNS1ABP FAAP24 SLC22A11 TSPAN31 SPATA31C1 DCAF4 CHD1 FBXL20 NPY6RP THNSL2 DDX52 MANSC1 DDX18 TATDN1P1 MOSPD2 RAB3IP HELZ
SSH2 FGD4 PRR27 ZNF226 ORC6 ZNF234 FRMD1 KATNBL1 CNGA1 CMC1 RPS3AP26 RP11-583F2.1 CTC-281F24.3 SCAF11 BLOC1S5 TRPM6 SPATA6L SLC30A4 BRCA1 PSMD10P2 CEP19 CTD-2547L16.3 CFAP221 CCDC158 ACTR3C
TBC1D31 WAPL AGBL4 NAMPT DDX10 ZCCHC8 FBXO42 PTGR2 CHST15 SKIL DERL2 YY1P1 KCNRG NFKBIZ ELOVL7 CEP83 CXorf38 RBMY2FP CDK5RAP1 OPHN1 RALGAPA1 NABP1 AC097721.1 RESF1 LRRTM2
DDX21 C6orf163 UBE2W BLTP3B SINHCAF ITK RP11-440K22.1 RP11-176H8.1 RGPD5 VTI1A CDIN1 ARL14EP RP11-345J4.5 CLK4 OSM DDX10P1 SMU1 TMEM169 RP11-75A9.3 HAP1 GDAP2 EED RP11-307A17.2 R3HCC1L ZNF665
RUBCNL RP11-762H8.2 NXNL2 ZFX USP37 EVI2B ASZ1 RP11-358L22.2 UBXN2B SRGN RBM22P4 C9orf72 TM2D3 CASP16P UTP23 DNAH3 VPS8 MIS18BP1 RP11-208P4.1 FTLP6 TTLL2 SNTG1 TXK KRT8P25 CAPS
CCDC59 HSCB CEP78 CATSPER2P1 PMS1 TATDN3 TRA2B ARHGAP26 AGO3 XRRA1 SRSF7 INO80C LIN28A C1orf141 SLC38A2 MTBP POC1B P2RX4 TNFSF8 NAMPTP1 SDR16C6P AC092569.2 AP000769.1 TMEM154 SCAPER
CFP RP11-313E4.1 BTF3L4 RP11-470B22.1 ZNF215 LYL1 CEP135 IAPP ZNF225 SPG11 MAP3K13 BCL2L11 RPL6P2 LIAS DEFA3 SPRED3 RP11-365D9.1 AC005300.5 SMG1P4 CASP8 SHOC2 ABCA5 MORN1 BCL2L14 AC007906.1
TRIM13 PPCDC RPS6KA5 ZNF641 MROH7 RP11-124D2.7 PRR29 ALG13 ZNF382 CPPED1 NBEAL1 SLC15A4 RP11-83A24.1 MNDA TADA2A RP11-386I23.1 CTD-2521M24.4 SLC6A20 PINLYP FAM193A RPA4 KLHL28 ZNF431 BRCA2 MTO1
C5AR1 WDR76 SVEP1 RP3-339A18.3 GIPR NSMCE2 RP11-119H12.1 TPM3P4 TMEM71 CXCR2 P2RX5-TAX1BP3 NMNAT1 USP8 PRDM5 HYPK AC007679.4 MRPS22 RP11-113K21.1 RP5-1198O20.5 GDPD2 OSBPL6 MTND1P32 ZNF157 RP11-632K20.7 CSTF1
STK4 ZNF562 SUB1 VNN3P NFX1 MCOLN2 SLC19A4P PTGS2 SELL NSUN4 ZNF7 CTD-2062A1.2 MINAR2 RP11-193E15.4 TRNAU1AP SOD2 RPLP1P6 ZNG1A RIF1 CYP4F8 SRSF6 INGX MAB21L3 ATG4C AC096775.2
